Organism: Homo sapiens
Source: Harmonizome dataset GO Biological Process Annotations
Set type: biological process
Association: gene-biological process associations from curated gene annotations
Measurement: association by literature curation

Genes (11):
- H1-5 (H1.5 linker histone, cluster member)
- DMRTC2 (DMRT like family C2)
- KDM1A (lysine demethylase 1A)
- MYB (MYB proto-oncogene, transcription factor)
- JARID2 (jumonji and AT-rich interaction domain containing 2)
- PAX5 (paired box 5)
- BRCA1 (BRCA1 DNA repair associated)
- DNMT1 (DNA methyltransferase 1)
- KDM3A (lysine demethylase 3A)
- SIRT1 (sirtuin 1)
- DNMT3B (DNA methyltransferase 3 beta)

Set: regulation of histone h3-k9 methylation
Any process that modulates the frequency, rate or extent of the covalent addition of a methyl group to the lysine at position 9 of histone H3. (Gene Ontology, GO_0051570)
Link: http://amigo.geneontology.org/amigo/term/GO:0051570
